Organism: Homo sapiens
Source: ChEA3 tissue library, colon
Content: genes co-expressed with the factor in samples of this tissue

Co-expressed genes (300):
DPYSL5, NKAIN1, GPC2, SCRT1, UNCX, TUBB2B, SCRT2, RHBDL3, FNDC5, PHF21B, CRMP1, FAM181A, DCX, SOX3, PLPPR3, CELSR2, CACNG7, FGFBP3, NHLH1, SPSB4, IGFBPL1, DPYSL4, CELF3, NEUROD4, GDAP1L1,
IGLON5, IGDCC3, CAMKV, ELAVL3, P2RX3, SEMA5B, RCOR2, MEGF10, RP11-216N14.5, GDF3, LBX1, STMN4, SLC32A1, TTYH1, NCAN, HES5, TRAPPC13P1, FABP7, SLIT1, SEPTIN3, NSG2, GNG3, DLL3, MAP6, ADGRA1,
WNT7A, TUBA1A, PAX7, BTBD17, DCC, SOX1, CRABP1, APLP1, BSN, PTPRZ1, VANGL2, TMSB15A, NKAIN4, CNTN2, HOXC10, CRB2, NEUROG1, LRRC4B, MGAT5B, IRX1, TAGLN3, CHRNA4, TMEM196, INA, PAX3,
TMEM151B, CCDC184, ROBO3, ACTL6B, SLC6A5, MAGEL2, ST8SIA2, GPR50, ARK2C, APC2, KIF1A, KIF5C, LAMP5, PCBP4, STMN2, MSI1, PDZD4, WNT7B, CNTFR, ATP1A3, GPR173, SYT4, ZIC4, MEX3A, MAP2,
GSX2, LRRN1, KIF5A, SLC17A6, SDK2, NEUROG2, PTF1A, MYT1, RFX4, GAP43, EFNB3, SYT2, POU3F3, ZIC3, CRYGC, PCDH8, HOXB1, GAD2, ELAVL4, CERS1, FIMP1, TKTL1, SBK1, CENPVL1, RP11-141O19.1,
PIANP, FBLL1, NACAD, MAGED4B, NCAM1, CRYGFP, RAB6B, ASTN1, CRYGEP, LHX5, CADM4, PPP1R17, SLITRK1, CRYGD, ZDHHC22, CCDC140, SLC7A3, GRIA2, IRX3, STOX2, SALL2, POU3F2, NUDT10, BEX1, NES,
CTNND2, ZIC1, ARHGAP33, MLLT11, POU4F1, FAM219A, RND2, RGMA, BRSK1, SCUBE2, LLGL1, PJA1, DISP3, TLCD3B, C6orf118, FAM131B, DBX2, CCDC160, GPM6B, SOX2, RGS8, NHLH2, PLP1, MEIS3, ENO2,
OTP, KCNC1, LRRC55, PRR36, SHISA7, ECEL1, DNER, DRD2, CSPG5, WASF3, MAPK8IP2, SLC1A2, CELSR3, TFAP2B, ZNF423, SYT11, PNMA8A, SRRM4, GAREM2, DBX1, LINGO1, ZMYM3, L1CAM, MAGED4, SALL1,
TUBB3, MSANTD3-TMEFF1, XKR7, RAB3C, HDAC6, NMNAT2, RP11-546B8.6, BRSK2, HRH3, TUBB4A, TH, PAK3, FEZ1, ASIC4, ARNT2, ZBTB12, RP3-403A15.5, TMEM185AP1, PPFIA4, CACNG4, EPHB1, CNIH2, VSTM2L, RIMS3, ANKRD13B,
GDI1, NLGN3, GREB1, OBSL1, AFF2, NUDT11, LL0XNC01-240C2.1, KLHDC8A, B4GALNT4, TAFA5, CENPVL3, PTPRS, C14orf132, USP11, KIF3C, FAM171A2, GAL3ST3, RPL10, IRX5, PNMA2, ADD2, CDH20, NNAT, PAX2, TUBB,
NEFL, CDK5R1, FZD10, SV2A, NREP, PRSS3P2, NYAP1, MAGED2, NLGN2, PLEKHG4B, DLG4, ANOS1, GDF1, SNAP25, CASTOR3P, CASKIN1, MAGED1, ROBO2, CTSLP4, CDH4, C1QL4, ASPNAT, HS6ST1, KRTAP21-1, RTL5,
STX1B, ADGRB2, CLCN4, TMEFF1, DPF1, NONO, PNMA6A, FAM181B, ATCAY, ANKRD6, EFS, MRPL9P1, CARMIL3, LZTS1, TTBK1, HOXC4, PCDHGB6, FGD1, TENM2, EPHA3, ONECUT1, GSX1, CTNNA2, JPH3, SMOC1

Transcription factor: PAX6 (paired box 6)
